abnormal neck muscle morphology
Mus musculus, Mouse Genome Informatics, Mammalian Phenotype annotations of single-gene genotypes

any structural anomaly of any skeletal muscle that is part of the cervical (neck) region

Identifier: MP:0030427
Synonyms: abnormal cervical muscle morphology; abnormal neck musculature morphology
Parent terms: is a abnormal skeletal muscle morphology; is a abnormal neck morphology
Child terms with annotated genes: abnormal laryngeal muscle morphology (3); abnormal scalene muscle morphology (1)

Genes whose perturbation gives this phenotype (2):
- can (cartilage anomaly): can/can PMID:5548212
- Edn1 (endothelin 1): Edn1<tm1Utj>/Edn1<tm1Utj> PMID:8152482

Further genes annotated to more specific terms (4):
Tbx1, Myog, Gtf2ird1, Dmd
